# GO0015670 carbon dioxide transport

Organism: Mus musculus
Source: miEAA, miRWalk GO mature

microRNAs (4):
- mmu-miR-181a-5p
- mmu-miR-9-5p
- mmu-miR-96-5p
- mmu-let-7b-5p
